Organism: Xenopus laevis
Source: Gene Ontology annotations
Aspect: biological process
Evidence codes: IEA electronic annotation

Genes annotated directly (1):
- sdhaf2.S (succinate dehydrogenase complex assembly factor 2 S homeolog): acts upstream of or within, IEA

GO term: mitochondrial electron transport, succinate to ubiquinone
The transfer of electrons from succinate to ubiquinone that occurs during oxidative phosphorylation, mediated by the multisubunit enzyme known as complex II.
Identifier: GO:0006121
Synonyms: mitochondrial electron transport, succinate to coenzyme Q; oxidative phosphorylation, succinate to ubiquinone
Parent terms: is a aerobic electron transport chain; part of mitochondrial ATP synthesis coupled electron transport
